# Shmac 4

Organism: Homo sapiens
Source: Enrichr library DepMap CRISPR GeneDependency CellLines 2023
Set type: genes whose CRISPR knockout reduces the fitness of a cancer cell line
Resource: https://depmap.org/

Genes (504):
AARS2, ABHD17A, ACAD9, ACTR5, ADAT3, AHCYL1, AIFM1, ALX3, ANAPC13, ANKRD49, ARF1, ARHGAP11A, ARHGEF7, ARID4B, ARMC5, ARPC2, ASH2L, ATAD5, ATP5ME, ATP5MG, ATP5PF, ATP5PO, ATPAF2, ATXN10, AURKAIP1,
AXIN1, BAP1, BCS1L, BET1, BLM, BOLA3, BRAP, BRAT1, BRCA2, BTAF1, C18ORF21, C1orf74, C1QBP, C3orf38, C9orf78, CA5A, CAD, CAND1, CARS2, CCDC12, CCDC137, CCDC22, CCDC51, CCDC6, CCDC93,
CCNC, CD2BP2, CDC25A, CDC42SE1, CDK6, CEP43, CEP85, CHD8, CHMP1B, CMC1, CMIP, CNOT2, CNOT9, COA3, COA5, COA6, COA7, COMMD3, COQ10B, COQ2, COQ5, COQ7, CORO1C, COX10, COX11,
COX14, COX15, COX16, COX18, COX19, COX4I1, COX5B, COX6B1, COX6C, COX8A, COXFA4, CRYGD, CS, CSDE1, CTC1, CTDNEP1, CUL2, CWC25, CXXC1, CYB5B, CYC1, DARS2, DCP2, DCTN1, DDA1,
DDI2, DDX1, DDX28, DHX30, DHX35, DIAPH3, DICER1, DLD, DLG5, DLST, DMAC1, DMAC2, DNAJA1, DNAJC19, DNLZ, DPH1, DPH2, DRAP1, DROSHA, DSTN, EARS2, ECSIT, EDC4, EFR3A, EGFR,
EGLN1, EIF5B, ELOF1, ENO1, ERAL1, ERCC6L, EXOC2, EXOC4, FARS2, FASTKD5, FDX1, FGFR1OP2, FKBPL, FOXRED1, FURIN, GAB1, GADD45GIP1, GATB, GATC, GCN1, GEN1, GFM1, GFM2, GJA3, GLRX5,
GMNN, GOLGA8N, GOLGA8R, GOLT1B, GPATCH1, GPI, GRSF1, GTPBP10, GTPBP8, H3-4, HAPSTR1, HARS2, HBS1L, HCCS, HIGD2A, HNRNPA1L2, HNRNPF, HSD17B10, HSD17B12, HSF1, HUS1, IBA57, ICE2, IGF1R, IGLON5,
ILK, IMMT, INS, INTS10, INTS13, INTS14, INTS15, ISCA1, IST1, ITGA3, ITGB1, JMJD6, KAT7, KCNJ9, KDM8, KDSR, KEAP1, KLF16, KLF5, KMT2A, KMT5B, LAMTOR4, LARS2, LEMD3, LENG1,
LENG8, LIAS, LIG3, LIN54, LMNA, MALSU1, MAPK14, MARK2, MBTD1, MBTPS2, MED10, MED19, MED23, MED24, MED7, METTL1, METTL17, MIMS1, MIPEP, MPRIP, MRE11, MRPL11, MRPL12, MRPL13, MRPL14,
MRPL15, MRPL16, MRPL17, MRPL18, MRPL19, MRPL2, MRPL20, MRPL22, MRPL23, MRPL24, MRPL28, MRPL3, MRPL30, MRPL40, MRPL42, MRPL44, MRPL46, MRPL47, MRPL48, MRPL50, MRPL51, MRPL52, MRPL54, MRPL58, MRPL9,
MRPS15, MRPS17, MRPS18B, MRPS18C, MRPS2, MRPS25, MRPS26, MRPS27, MRPS28, MRPS30, MRPS31, MRPS33, MRPS6, MRPS7, MRPS9, MSL1, MT2A, MTERF3, MTERF4, MTFMT, MTIF2, MTRF1L, MUS81, MYBL2, NACA2,
NAF1, NARS2, NASP, NCDN, NDUFA1, NDUFA10, NDUFA13, NDUFA2, NDUFA3, NDUFA5, NDUFA6, NDUFA8, NDUFA9, NDUFAF3, NDUFAF4, NDUFAF5, NDUFAF6, NDUFAF7, NDUFB11, NDUFB2, NDUFB4, NDUFB5, NDUFB6, NDUFB8, NDUFC1,
NDUFS1, NDUFS2, NDUFS3, NDUFS7, NDUFV1, NDUFV2, NFE2L1, NFRKB, NFU1, NGLY1, NGRN, NIPBL, NKAPD1, NME6, NR2C2AP, NR3C1, NSMCE1, NSMCE2, NSMCE4A, NSRP1, NSUN4, NUBPL, NUP58, NXT1, OLA1,
OR4C46, ORC2, ORC3, OSBPL9, OST4, OXSM, PAK2, PARS2, PDCD5, PDCL, PDCL3, PDE12, PDSS1, PDSS2, PET100, PET117, PFDN4, PIK3CA, PIK3R4, PINX1, PITRM1, PKN2, PNISR, POLG, POLG2,
POLR1G, POLR3D, POM121, POT1, PPA2, PPME1, PRCC, PRDM10, PRKRIP1, PRORP, PSMF1, PTCD1, PUM1, PYURF, QRSL1, RAB6A, RAB7A, RAD23B, RANBP1, RAPGEFL1, RARS2, RASA4, RBM18, RBSN, RCC1L,
REXO2, RFC1, RICTOR, RMI2, RMND1, RNF25, RNF40, RPUSD4, RRAGA, RRAGC, RTN4IP1, RTRAF, SACK1D, SACK1H, SAP130, SCO1, SCO2, SCRT1, SCYL1, SETD2, SHLD2, SLC25A26, SLC25A51, SLC2A1, SLC30A9,
SLC31A1, SLC39A10, SLC3A2, SLC4A7, SLC7A1, SLC7A5, SLC7A6, SLIRP, SLMAP, SMARCA4, SMARCC1, SNAI2, SNRNP48, SNRPA, SNX15, SNX17, SPAG5, SPECC1L, SPG21, SREBF1, SRRM2, SSBP1, STAMBP, STARD7, STRIP1,
STT3A, STX4, STXBP3, SUCLA2, SYNCRIP, TACC3, TADA3, TAF1D, TAFAZZIN, TCERG1, TEAD1, TEFM, TEN1, TFB1M, TFG, TGIF1, TIMM17A, TIMMDC1, TIPARP, TKT, TLN1, TMEM127, TMX2, TNPO1, TP63,
TPRKB, TRIR, TRIT1, TRMT10C, TRUB2, TSC22D2, TSEN34, TSFM, TUFM, TWNK, TXNRD1, UAP1, UBE2H, UBE2S, UBE2V1, UBE3A, UBIAD1, UCHL5, UMPS, UQCC1, UQCC2, UQCC3, UQCR10, UQCRB, UQCRQ,
USB1, USP32, UTP14A, VPS26A, VPS29, VPS35L, VPS36, VTA1, WAC, WAPL, WARS2, WDR4, WDR48, WDR73, XAGE3, YAP1, YEATS2, YIPF6, ZC3H13, ZC3H3, ZFC3H1, ZMYND8, ZNF236, ZNF479, ZNF622,
ZNF730, ZNF91, ZNHIT1, ZRANB2
